Organism: Homo sapiens
Source: DSigDB
Evidence: Therapeutic Target Database

Inhibitor (4):
HDAC1 HDAC2 HDAC6 HDAC4

Compound: CHEMBL88332
